GO term: nucleus (part 9 of 9)
Species: Arabidopsis thaliana
Database: Gene Ontology annotations
Description: A membrane-bounded organelle of eukaryotic cells in which chromosomes are housed and replicated. In most cells, the nucleus contains all of the cell's chromosomes except the organellar chromosomes, and is the site of RNA synthesis and processing. In some species, or in specialized cell types, RNA metabolism or DNA replication may be absent.
Identifier: GO:0005634
Synonyms: cell nucleus
Parent terms: is a intracellular membrane-bounded organelle
Child terms with annotated genes: nuclear envelope (172); nuclear microtubule (12); nuclear lumen (1101); germ cell nucleus (6); megasporocyte nucleus (9); primary endosperm nucleus (1); generative cell nucleus (3); microsporocyte nucleus (1); nuclear protein-containing complex (917)
Aspect: cellular component
Evidence codes: EXP inferred from experiment; HDA high-throughput direct assay; IBA biological aspect of ancestor; IC inferred by curator; IDA direct assay; IEA electronic annotation; IMP mutant phenotype; IPI physical interaction; ISM sequence model; ISS sequence or structural similarity; NAS non-traceable author statement; TAS traceable author statement

Genes annotated directly: located in, IEA, continued:
XRCC3, AT1G76010, AT2G16860, HAB1, GYRA, AT1G17640, AT3G48060, AT1G08985, AT1G23780, AT4G29780, iqd8, AT1G78635, AT5G10060, AT2G13640, WYR, PLL4, MED32, AT2G20635, AT4G27640, AT1G53780, AT1G78640, AT5G50010, AT5G51360, AT3G59940, ATJ6,
MAP65-2, EIF4B2, AT3G04490, SHOC1, PFN2, AT4G34280, AT5G10970, AFB5, AT3G48840, AFB3, FLS1, AT3G16175, CBL5, LSD1, AT3G21460, AT3G43240, GSTU12, AT2G31862, AT4G14000, SKIP2, AT1G27820, AT2G31600, TAF15b, AT5G65860, OFP17,
AT3G52630, NTL, AT2G31420, AT1G07840, AT3G60290, AT5G24840, AT3G51570, DSPTP1, GIP2, AT5G58340, AT4G27340, AT2G07110, UBP1B, TRFL7, AT1G10455, Hop3, AT1G52530, PLL2, DAF1, AT1G73820, MAPR2, AT5G45060, IQD29, GSTT3, AT2G46200,
GRIK1, AFB2, AT3G13224, AT1G48040, LINC3, AT4G11590, AT2G03780, PLP3b, PAF1, LARP6c, GA2OX8

Genes annotated directly: located in, IEA; ISM (825):
AT3G11500 AT2G17030 E2F3 APC6 GATA17 AT5G07160 NRPB7 MYB22 MAP65-9 AT4G20330 hda17 AT5G04840 CMT2 NRPB8A NRPD7 AT2G32645 AT1G54240 AT5G51280 AT4G16810 PHL1 AT1G15420 AT5G08630 AT3G43250 AT5G41770 AT2G28710
AT5G49420 IBM1 AT5G01200 ddf2 AT4G09070 AT2G42330 AT1G31150 AT5G42700 AGL64 SMC3 AT1G71080 AT5G15550 AT1G54590 FRS6 AT4G25400 AT5G46010 AT2G37120 AT2G32820 EME1A AT1G61410 FRS11 AT3G21215 AT3G24730 AT1G63980 AT1G62886
AT1G56290 RNL APC7 EPR1 AT1G16430 SUVH7 AT4G08990 HDA7 EMB2777 GATA27 CBF1 GTF2H2 TTN10 AtMg00940 AT2G42660 AT3G09180 MAA3 AT1G27250 AT2G32600 AT3G12850 AT3G13440 AT5G26630 AT3G24850 NF-YA10 AT3G04450
AT4G20325 AT1G06170 SDG20 AT3G53370 AT5G15025 AT4G14520 AT5G10710 MYB92 AT5G28950 AT3G17740 RPB5C AT1G11950 AT2G38090 AT5G43620 AT5G09460 EMB2771 KU70 AT5G47660 FRS4 AT1G20600 AT3G04160 AT1G12540 THO7 AT1G26665 AT5G20160
GATA15 TAF7 SDG2 AT3G17450 SNL2 MYB76 AT5G22470 GR1 AT5G64420 AT4G25730 VTC5 CZF1 AT1G60340 MYB9 AT5G35610 AT4G39160 AT1G64800 AT3G13040 AT4G19610 AT3G01435 AT1G05920 AT2G19385 AT3G28230 AT5G20170 APC8
EME1B POLD2 SNL4 NF-YA8 AT4G32960 AT5G27945 AT3G49830 AT3G52270 hda10 POP4 AT1G10586 AT5G09880 AT1G54260 RAN-1 AT5G47160 TRFL9 AT3G44240 CTC1 AT4G03120 PIE1 AT3G30525 AGL34 AT2G33720 AT5G18230 AT4G05630
AT3G14700 AT3G10820 AT5G27650 AT1G26790 NAF1 AT2G34140 AT4G14920 AT1G58110 AT2G18810 SUVR4 AT2G44195 AT5G18037 AT1G27220 NRPB6B KAC1 AT1G42440 3xHMG-box2 NRPB5 AT5G03220 AT2G27410 SK6 AT5G07400 BHLH100 AT3G19184 bZIP58
AT1G77030 SNL6 PRN AT2G32050 AT2G46670 MEI1 AT5G19840 WOX14 SRO3 AT3G18500 AT5G45990 AT3G06410 MYB116 SNL3 HAC5 AT1G15280 AT4G11400 ASG4 AT4G12820 AT4G32440 NAC020 CCR1 AT3G17340 AT5G23470 RAD51B
AT5G38690 AT3G09100 GTC2 AT4G21010 AT1G75510 ICU2 AT1G78280 NF-YB12 AT1G29950 AT3G45950 AT4G25410 AT4G10600 AT3G49610 FES1 AT1G62975 AT4G31685 SNRK2.1 AT1G24250 MED21 EDA7 ATO RGE1 AT2G47850 AT2G16940 iqd2
MYB16 AT5G12190 AT5G50930 BUBR1 AT2G28230 TIL2 TRP1 TIL1 AT4G17760 DAYSLEEPER CID8 RVE8 AT5G64270 AT5G40340 RHL41 AT3G45830 AT5G14370 KU80 MEE57 RVE1 AT3G01160 AT4G25020 AT5G38890 AT3G53860 PP2-A13
AT3G51110 RECQL2 AT5G54210 AT2G33090 AT4G03160 BUB3.1 AT3G05430 AT2G34210 RAD9 AT3G17550 SEN1 AT3G26990 AT1G05290 ABO1 MYB106 AT1G72275 TAFII15 AT4G13620 AT5G53420 AT2G33300 AT3G02160 AT3G15750 AT5G10960 AT5G05790 AT2G37990
AT1G15790 AT5G65180 AT2G32070 AT5G59230 AT4G01280 MYB39 MYB4R1 AT1G09710 ZFN2 MCM10 AT3G09735 AT5G06800 ALY3 AT1G31240 AT5G41980 AT1G18340 RAD51C AT3G11964 THO5 STI AT1G27280 SGF29b MAPKKK16 IQD3 AT5G09380
AT1G73875 AFB4 NRPB8B AT2G46040 AT5G28740 AT1G79020 AT1G05930 AT1G53690 GCT LOL2 AT2G10440 AT5G52660 AT2G02290 AT3G51470 RKD5 AT5G49530 AT1G27260 TRFL1 SDG21 AT5G02850 TAF5 GT2 RAN4 TRFL4 AT3G07530
AT5G19480 RL5 RL4 NF-YA6 ATBRXL2 AT2G14045 HAF2 ASHR2 AT5G14520 FBS2 AT1G61470 AT2G07440 ESP1 SNL5 RKD3 MED8 NMNAT AT3G45630 MYB51 ZFN3 AT3G06455 AT2G21030 NAC093 NRPB11 AT5G47150
MYB13 IWS2 AT2G30350 AT5G58280 AT2G43770 RKD2 NF-YB8 CID10 FRS8 AT5G50940 AT5G03450 DPB2 AT1G14640 TAF15 TAF12 SKIP1 AT4G12640 CAF1a AT2G03270 AT4G24880 AT5G56900 RPA70B AT5G22794 AT3G48440 POL
NAC064 AGL87 AT1G04500 VEL1 AT1G13030 EIF4B1 AT4G37850 AT3G62840 MYB112 PER1 IQD12 AT3G12040 HAC12 AT5G06520 MYB49 AT1G63820 HEI10 AT3G07860 MEE3 AT1G24200 HIS1-3 AT5G12400 AT1G63540 RPA70C AT5G16100
NF-YA1 TAF4 AT1G43722 AT4G21660 AT4G02740 SRO4 AT3G04660 ERCC1 HAC1 MYB102 AT4G20970 AT1G74390 AT4G17020 AT5G51790 AT2G24670 AT5G20600 AT5G49390 VTC2 AT1G07480 UVH1 AT1G29630 AT1G30070 NF-YA7 AT5G24450 NAC027
CMT3 NAC024 NF-YB10 WOX13 AT5G38500 NRPB4 AT5G05140 TRFL3 AT1G15920 AT1G80780 HAF01 RVE2 AT5G63960 SNRNP-G AT4G22285 AT2G47820 BRXL1 CID12 AT1G06720 TAF2 AT2G28200 SUS2 TRFL5 NF-YB7 SDG11
AT5G61140 AT3G58630 AT5G54067 NF-YB4 NAC023 AT5G35695 AT3G06480 AT5G04390 GTB1 AT2G42780 AT2G31215 CDF2 AT4G15770 KTF1 AT4G01895 SRO2 WPP3 TAF11 HDA2 AT5G12010 RPAC43 AT1G50590 AT3G61420 AT1G75060 AT5G30490
AT2G42670 MLH3 ALY1 AT4G19130 AT1G18090 AT1G17130 AT5G67411 DMT2 AT5G53045 3xHMG-box1 AT3G58670 NRPE7 AT1G14600 FANCM AT5G64680 AT3G02820 AT1G11100 CDF3 AT2G24530 POP1 AT1G78790 FZR2 MET1 AT5G41380 AT5G63190
AT4G24200 AT2G14285 CSN5B NF-YA3 LEC1 AT4G04605 HAC4 AT3G27970 AT1G18560 SPA3 TAF8 AT1G23230 AT4G26600 CAF1b AT4G26288 AT2G31720 FBW2 RUXF AT1G10580 AT3G18790 AT2G29210 AT3G11960 MYB29 MAP65-7 FRS1
AT3G62140 AT1G63210 MYB89 TOP6B AT5G51780 AT5G15040 SYN1 IQD7 AT4G37110 SUVH9 CID11 AT4G33060 FRS3 AT2G14660 AT1G19330 AT1G18950 AT3G55490 AT5G20030 AT3G07790 SPA4 AT1G07470 AT4G35685 KUF1 GTA2 AT1G09050
AT4G06598 AT4G24440 AT5G04670 AT3G08020 XRCC2 AT1G22730 APC10 AT5G03510 IQD11 NF-YA5 AT5G10950 TAFII59 CDC27a AT3G02710 LINC2 IQD27 ZFN1 BRXL4 AT3G09360 AT4G09450 NAC074 AT1G24230 RL6 XPB2 AT3G27860
RGD3 AT4G30330 AT2G13960 NAC063 AT4G21110 CBF2 SPT42 AT3G59260 AT5G66540 AT3G10590 RPA70D SAC51 MEE12 AT2G44200 MYB122 RL3 POLA2 AT1G66500 ATZW10 AT1G75670 AT2G04930 BSL3 NRPE5 TRFL2 AT4G02870
AT3G57980 AT5G22760 CTF18 AT1G27410 AT1G12400 AT3G13210 AT5G15270 AT5G13970 AT1G32030 NF-YB5 ALKBH2 AT1G05615 AT3G16350 AT1G04990 UVH3 AT1G26470 NF-YB6 AT5G13950 CBF4 MYB41 MYB36 MED6 AT2G36720 RL1 RPB5E
TAF11b AT1G03140 TRFL6 AGL89 AT5G09850 NAI1 AT1G69400 MYB37 AT2G02570 AT3G55930 FPA AT1G01210 AT2G21920 AT1G05410 AT4G11560 WOX10 AtPOT1b SEN2 bHLH38 TAF6B MYB104 GATA16 AT4G01590 MED9 AT1G27240
AT1G69570 AT1G47570 AT1G70030 smB POLD3 MYB99 BHLH101 AT2G24350 PARP1 NSN1 AT2G23530 GATA23 AT1G54380 AT5G18550 RAX2 MYB87 MLH1 DREB1A AT4G03250 AT2G22760 SYN4 FY NRPE3B AT3G27100 AT1G55750
MYB53 AT5G16090 AT1G79740 AT5G67170 RPA1A AT3G25990 RKD1 AT2G42270 ZAT7 AT2G25740 INO80 AT5G41690 OLI2 TAFII21 CHR24 AT3G28956 TAF4B AT4G34412 AT3G04410 AT2G22750 MYB95 BRX-LIKE3 FRS2 AT3G15970 AT1G60300
AT5G24050 AT5G15570 ATM ATLIG4 AT2G14870 HAC2 AT5G59140 AT4G15020 AT4G03170 AT5G46030 AT5G23710 NRPB6A ATMAP65-6 AT1G79150 NAC065 AT3G22961 AT5G19950 AT3G17712 MED22B SLY2 AT1G29160 AT1G24210 AT3G08960 ATSRL1 MYB84
AT3G10113 BUB3.2 bHLH39 ORC2 FIE RAN3 NRPB1 AT4G38940 AT3G10845 AT1G44780 WPP1 AT5G44500 MED19A AT1G23810 AT5G02670 AT5G08565 AT5G62950 LINC4 AT4G38780 AT5G63260 NRPB2 AT2G18220 AT3G22220 AT1G80930 AT1G30240
EMB1895 SWP XRCC4 AT3G52860 IQD5 AT1G17310 bZIP5 CSN5A PSF1 AT5G25080 AT1G02290 NF-YA9 AT1G27270 AT2G36480 ALY2 MYB107 AT1G49520 AT1G64380 ATIM PP2-B1 AT2G27750 GATA26 NRPB10 PSF2 TOP1BETA
BSL2 AT3G49410 RPB5D AT4G32420 PRP40A AT5G15030 RecQl3 AT1G19040 AT1G30455 CMT1 AT1G06590 SHH1 AT5G05330 AT2G22400 AT2G02060 AT2G31220 MED31 DDF1 AT4G14385 AT1G15200 AT1G35890 AT1G24220 SMP1 AT2G40650 NF-YB2
EDA31 AT2G21440 AT3G49000 maMYB PEI1 AT1G23280 CIL AT4G22380 AT5G03750 AT4G16200 AT4G23090 AT2G47640 AT5G03500 AT1G08910 RUP2 AT3G07030 AT2G40360 MED10A AT1G74250 TRFL8 AT1G61700 RS2Z32 AT2G31210 AT1G16690 AT4G04580

Genes annotated directly: is active in, IBA | located in, IEA; ISM (966):
MYB27, BBX14, AT5G07580, tny, AT1G69580, NAC057, BLH7, IAA28, HAT3, AT2G25640, TCP8, HSFB3, AT3G09480, HSF4, AT4G01460, AT1G71450, AT1G48950, PBE1, OFP13, AGL44, KRP2, AT2G24681, AT5G04320, WRKY68, AT4G18720,
AT5G61890, COL5, ATR, AT1G68810, IAA11, NAC086, AT1G25550, IAA30, NUB, AT3G53650, AT3G56770, SPL4, AT5G42910, SPL2, MYB78, HTA6, MYB32, SEP2, MYB4, AGL50, RHA1, NF-YC6, AT4G28790, MYB45, SPL9,
TCP16, OFP5, WRKY72, IAA31, RAP2.1, ARF17, GATA9, HSFA6B, IAA10, AT5G59990, AT4G26480, RFC3, SLK3, MCM4, AT4G28800, AGL49, AT2G28720, AT5G51170, AT5G25470, NAC102, AT5G13660, AT1G28310, WRNEXO, AT1G33420, HAT3.1,
ATX2, FRU, AT3G10760, AGL8, AT1G17450, ICK5, AT3G32280, NAC019, AT1G02210, MEE27, TCP17, WRKY28, AT5G46910, AGL18, XND1, CHR40, EDA25, NAC036, AT1G75490, REV3, AT3G19070, KAN2, HEB1, WOX5, BBX16,
ARF22, OBF5, AT2G41450, OFP18, LRL2, BIM2, CDC25, MCM3, AT4G31660, JAZ7, HDG2, AT5G19490, MSH4, PRE5, AT5G26865, AT5G51910, AT4G29000, BBX12, BBX13, COL2, AT4G12740, AGL94, AT1G63100, SUMO5, ERF10,
AT5G60470, MCM6, OGG1, FUS3, NAC041, FAS2, HDG4, AT2G34450, NAC044, BLH2, SHP1, CRF11, ARF23, AT5G37340, AT1G68240, AGL86, AT1G64253, BET10, FBH2, LKP2, AT4G04025, AT3G52440, AT2G45100, PRMT1A, AT1G54230,
MEE65, AT1G77640, AGL90, AGL104, SNM1, WOX12, WRKY36, MYB117, AT1G71150, AT4G38070, AT4G28990, AT2G47890, NAC080, AT3G17100, AtHB23, AT3G07255, AT5G47690, ARF10, DOF1, MYB57, UNE4, IAA5, OFP4, MYB121, AGL53,
HSFA8, AT1G76350, AT5G58610, FLC, CRF8, IBH1, AT3G57600, AT3G08620, MSH2, JAZ12, BBX27, OFP7, HTB1, AT2G42725, MYB1, AT2G01810, AT1G09040, HDG12, AT3G20430, OFP2, IAA12, TTN8, HB52, NF-YC12, DCL2,
AT5G66770, NAC003, AT3G20640, AT5G42190, NAC066, MYB105, GATA19, AT5G59970, AT2G42510, SPL11, AT3G54750, IAA29, AT2G40200, SK19, AT5G23650, PIL1, BBX17, EMB1968, MYB5, AT2G17150, AGL91, RAD5, AGL99, EDA16, AT1G13370,
NF-YC7, RR13, EDF3, EIL3, NF-YC11, UVH6, GOA, AT4G14970, AGL48, GATA10, BBX9, AT1G72210, SLK1, MEO, LARP6a, AT5G23405, MAF4, bZIP2, WRKY38, PHV, CHR17, RAT5, ERF12, LIG6, AT1G71520,
ESE2, HSFA7A, AT4G28140, DRNL, AGL30, MYB113, AT1G77200, CRF5, DOF4.5, AT3G10580, GID1B, FAS1, HB51, AT5G22480, CRF3, BEL10, AT2G35310, AT1G21340, AT5G18450, AT4G36590, ARF12, AT2G31730, AT1G10610, TIFY8, bHLH121,
NAC085, WRKY43, AT1G12630, AT3G46770, AT2G27980, AT2G44940, AT5G59690, SOL1, PTF1, NAC045, WUS, GATA11, AT3G20760, CRF12, FKF1, HB16, AT4G31680, AT5G52020, HAM3, HTB9, AT1G76510, AT2G29065, LARP6b, AT1G32810, FCA,
AT3G57960, AT3G10440, BZIP25, IAA33, HTA12, JAZ4, ASHH4, bZIP75, OFP16, OFP12, AGL66, WRKY56, PIL2, AT4G34140, SEP4, DPA4, AT1G79890, POLH, AT2G37000, NAC082, AT1G27880, SHN2, AGL92, bHLH071, SK15,
AGL23, AT2G29060, AT4G18450, AT3G06160, ERF15, AT5G09210, HB40, AT-HSFA7B, AGL29, AT1G49010, OFP14, OFP6, CAL, AT5G39770, HDG1, ARR11, MYB11, TOE2, ZML1, AT1G22490, RECQI1, WRKY57, HTA8, HB18, MYB3R-3,
BET9, IDD11, HAI3, SRS2, ERF6, AT5G27810, Rap2.6L, RH20, WRKY69, AT1G21580, bZIP70, MYB19, AT3G10595, HDG10, AT5G48710, AGL85, AT1G76580, AT5G57150, GATA4, CRF9, GATA29, GTE8, IAA34, HB53, AT2G40350,
FBH1, SDG29, AT1G20750, AT2G36560, AT5G01305, AT1G09250, HAT14, AT1G44478, DREB2B, AT5G60130, AT1G55650, OBP4, AT1G20640, La2, SCL1, HB-7, MYB3R-5, bZIP42, chr31, AT1G31050, SHN3, DRM1, HSFA6A, AT1G74840, RECQ4B,
AT1G48150, NAC088, AT3G26340, AT4G22410, ATHB54, AT1G49830, TT16, AT3G46320, IDD7, NGA2, AT4G32800, RAP2.9, MYB24, AT5G25800, WRKY55, UNE10, AT3G12977, WOX7, ATRAD17, MYB67, AGL51, MYB111, AGL52, TGA6, AT5G62760,
SHN1, SPL12, AGL96, MYB3, HB20, DPA, TCP1, NAC090, SK20, TINY2, MSI2, IAA16, AT1G06760, BLH6, GATA2, AT5G23280, MCM8, AT3G16940, AT5G42325, TKI1, EIL1, AT5G04395, AT4G12760, AT2G43500, LEP,
AGL6, AT4G31060, CHR34, MSH7, AT5G46550, WRKY54, GATA20, MAF5, AT2G32310, AT5G57720, AT2G24690, ARF11, GATA6, AT5G65320, AT3G56570, AT3G31900, AGL75, PIF7, AT1G26330, NF-YC5, AT2G37650, AT1G64620, AGL67, WRKY65, AT3G54130,
AT5G65100, NF-YC8, AT3G05860, LAS, AT3G04850, AT5G27944, AT4G32820, DEAR2, DREB2C, IAA13, ZML2, TT8, AT4G37435, KDR, SMC6A, AT1G72010, AT4G29100, AT5G59450, CDC6, AT2G20110, ARF20, AT2G38950, BLH5, NAC071, SK9,
ORA47, AT3G42830, EMB2775, AT4G03130, AT3G50090, SDG37, OFP3, TRY, ARF8, AT2G12646, AT5G25790, AT1G07820, AT3G21480, AT2G21235, NAC046, WRKY23, MSH3, AT1G77600, SHP2, HAT9, AT5G62610, AT1G77800, AT5G48700, emb1379, GTE2,
AT3G07340, WOX11, AT1G16640, BEE2, AT1G15940, AT1G20720, AT3G09670, MYB100, AT4G40000, AT5G25520, MYB21, VAL3, NGA4, AT3G50650, AT5G40310, BPEp, AT5G18090, HYH, ERF-1, DOF4.4, APRR8, AGL54, AT5G12910, AT1G51120, CRF4,
SHY2, GTE4, SPL13B, AT2G28510, AGL28, WRKY46, CDC48C, AT5G43540, ARF18, BLH4, AT1G05710, AT5G63120, KRP6, LOS4, AT3G14740, HRD, WRKY67, BEE3, MYB90, AGL62, ERF14, SPA2, AT1G19210, WRKY41, HAT2,
ATHB13, AT3G12730, AT1G08170, WRKY64, AT1G72350, AT2G37520, HDG8, AGL93, WOX2, IDD12, AGL39, AGL72, ASML2, AT3G57800, AT3G53820, AGL83, AGL46, MYB70, WRKY49, DOF2, AT1G67780, TPR1, BNQ3, AGL13, AT2G36026,
GATA12, AT3G12910, SUP, MYB110, AGL55, AT2G24696, AT1G59470, REV7, NAC038, IDD16, AT4G29930, AT2G48100, AT5G61620, AGL59, AT2G14760, AT3G22100, SCL21, JAZ5, RBX1, OFP8, NAC094, WRKY62, TCP10, NAC061, AT1G01250,
AT3G18960, AT1G64530, SDN3, AT1G18960, BIM3, MSI3, HTB11, HTA7, NAC097, BLH8, WEE1, HAM4, AGL38, AT3G21330, JAZ11, AT1G03040, AT3G59580, AT2G16210, YAB2, RFC1, SK11, NAC049, ARF21, AT1G75600, GATA7,
HSFC1, ICK3, CUC3, AT3G23690, NAC025, RRTF1, AT4G32620, AT1G20910, AT3G46600, NAC1, AT5G10800, SK14, HTA11, MYB79, SPL13A, JAZ3, MIM, TCP24, GBF3, AT1G04880, AT2G17410, AT3G16280, AGL71, AT4G25210, HTA13,
AT-HSFA5, ERF104, AT1G47655, TDR1, WRKY3, HDG3, MSH6, RFC2, PRP40C, NAC095, AT1G12890, MCM9, PAB4, CUC2, GID1C, MMH-1, SK7, WRKY35, WRKY61, WRKY13, AGL102, WRKY31, AT5G67010, AT1G18335, WRKY22,
AT1G14170, AT1G68920, ORA59, AGL12, COL4, AFP3, RCY1, AT1G17520, ATAF1, NAC028, HSFB4, MYB6, AT1G77620, AT2G37020, AT1G49900, AT2G24645, AT2G06020, BZS1, AT5G02520, SPL7, AGL65, WRKY10, AT5G67000, AT5G43530, UBP26,
PRR9, AT1G51130, NAC058, AT3G19500, MYBL2, AT5G59830, EIL2, ERF9, AT1G02030, HSFA9, NAC006, AT1G80580, AT3G56520, AT1G07520, SEP1, CIB5, ARF15, URO, HB4, AGL58, AT1G19025, BBX15, ERF38, AT5G10570, AT4G01580,
WRKY47, MYB55, ARF14, AGL57, WRKY58, AT5G60142, AT5G10120, BHLH92, MAF1, AT1G09660, CHR5, AT5G56840, YAB5, NAC015, ESE3, SDG14, AT2G33350, AT3G45930, LEC2, AT2G20350, AT2G18969, AT3G32330, ASHH3, HEC3, NTH2,
AT3G13840, bZIP3, Pol{lambda}, WOX1, GATA5, AT5G07310, GMI1, WRKY59, AT2G12900, AT5G02950, OFP10, AT4G24710, AT1G67270, AT3G52210, AT4G36050, SPL15, AGL82, ATNTH1, AT3G60490, PRD3, AT3G13350, MYB114, SCL13, NAC070, ASL9,
GTE7, AGL33, WRKY6, TIFY10B, WRKY50, AGL97, ANL2, HTR11, SLK2, AT2G42300, HB5, RAV2, AGL103, WRKY51, AT4G28811, DBR1, AT1G49560, CUC1, AT4G22350, AT1G28160, AT1G69170, NAC099, ERF110, AGL78, AT1G50680,
MAF3, AT2G24680, HTB4, TCP5, SCL5, AT3G49950, bZIP43, NAC100, MUS81, ABS2, NAC067, HSL1, DAG2, PRHA, GATA13, SK10, YAB3, DML2, bZIP44, TEM1, NST1, AT5G42060, AT4G28815, HON4, bZIP7,
PC-MYB1, AT5G05090, BLH11, TCP2, AT4G38340, AT4G12750, ARF13, OFP1, AT2G20100, CYCB1;1, ATMND1, PAP1, AGL17, SK21, MYB86, AT5G38620, NAC047, AT1G19000, MYB3R2, MCM2, NF-YC13, XRN4, IAA15, AT5G44080, CEJ1,
AT1G20920, CRF1, AGL42, PAE2, NAC084, AT5G36670, HSFA1D, AGL36, cdc2cAt, COL1, bZIP4, AT5G55690, AT1G22970, AT5G41030, PAP2, AT3G57970, SDG16, TCP3, SPL5, AGL56, TAC1, RECQSIM, AT3G20650, BZIP27, GATA1,
AT1G79950, PRE1, RHL1, CHR42, AT4G18375, MYB3R-4, IAA19, NAC075, CRF10, AT5G43175, AT1G22980, HDG7, AT1G80810, RR23, AT5G02570, GBF1, AT5G09240, CRC, KELP, ARF9, GATA14, AT2G37470, MYB25, APTX, DOF4.3,
HOS10, AT3G56220, SK8, AT2G22100, ARF4, AT4G24060, AT4G31630, NAC011, IAA18, WRKY9, OBP1, AT2G30620, B70, SMC5, BME3, HBI1, AT3G53680, SPL1, AT2G45700, ADA2A, AT5G60140, BBX8, CDT1B, HTA4, AT4G08310,
TGA7, AT1G49250, DEAR3, WRKY24, ABR1, ETC2, AT1G07660, AT2G19380, AT3G19080, AT5G11430, HIS4, AT3G53730, CHR1, SK16, HDG9, AT3G60580

Genes annotated directly: is active in, IBA | located in, ISM (376):
ABO6, AME3, ARP, ASL1, ASL15, ASL5, AT1G02990, AT1G03740, AT1G05910, AT1G07500, AT1G09280, AT1G09600, AT1G09730, AT1G11110, AT1G11510, AT1G11660, AT1G15860, AT1G17790, AT1G18550, AT1G20060, AT1G20410, AT1G20590, AT1G21326, AT1G24290, AT1G24330,
AT1G26540, AT1G28080, AT1G29010, AT1G29220, AT1G30545, AT1G30590, AT1G31760, AT1G32700, AT1G33530, AT1G33770, AT1G34770, AT1G43000, AT1G44810, AT1G47610, AT1G49580, AT1G49850, AT1G53050, AT1G53935, AT1G53945, AT1G55915, AT1G56310, AT1G57700, AT1G58643, AT1G58936, AT1G59312,
AT1G59550, AT1G59930, AT1G61730, AT1G64490, AT1G66420, AT1G67530, AT1G67800, AT1G71530, AT1G73490, AT1G74330, AT1G75340, AT1G76120, AT1G79915, AT2G01130, AT2G01370, AT2G01818, AT2G17785, AT2G17930, AT2G19270, AT2G20080, AT2G20495, AT2G20613, AT2G22600, AT2G22690, AT2G23070,
AT2G25760, AT2G25950, AT2G26940, AT2G28090, AT2G28870, AT2G30320, AT2G34010, AT2G34040, AT2G35920, AT2G36110, AT2G36350, AT2G39580, AT2G40780, AT2G41470, AT2G47330, AT2G47410, AT3G01085, AT3G02320, AT3G03570, AT3G03940, AT3G03970, AT3G04930, AT3G06520, AT3G07200, AT3G09620,
AT3G10585, AT3G11770, AT3G12320, AT3G12410, AT3G12430, AT3G12460, AT3G12470, AT3G12640, AT3G12760, AT3G13230, AT3G14890, AT3G16600, AT3G18860, AT3G18940, AT3G19515, AT3G20898, AT3G21660, AT3G22275, AT3G24490, AT3G26750, AT3G27700, AT3G29340, AT3G44960, AT3G48550, AT3G48600,
AT3G49930, AT3G49990, AT3G50690, AT3G50880, AT3G51270, AT3G54460, AT3G55070, AT3G56880, AT3G60300, AT3G60670, AT3G61160, AT3G62010, AT3G62320, AT3G62900, AT3G62970, AT4G00232, AT4G00390, AT4G01260, AT4G03180, AT4G04404, AT4G04680, AT4G09300, AT4G10010, AT4G10680, AT4G13000,
AT4G13490, AT4G13885, AT4G14245, AT4G14250, AT4G14270, AT4G16444, AT4G16490, AT4G16610, AT4G17670, AT4G18870, AT4G18900, AT4G18905, AT4G19190, AT4G22940, AT4G26810, AT4G26920, AT4G28820, AT4G34290, AT4G35370, AT4G36080, AT4G37880, AT4G38065, AT4G39380, AT5G02080, AT5G02220,
AT5G05120, AT5G06350, AT5G06450, AT5G06980, AT5G07225, AT5G08110, AT5G08320, AT5G09560, AT5G09570, AT5G09630, AT5G10070, AT5G11010, AT5G11680, AT5G12220, AT5G15060, AT5G15810, AT5G18330, AT5G23610, AT5G25560, AT5G26640, AT5G27010, AT5G35120, AT5G36000, AT5G40290, AT5G40600,
AT5G41765, AT5G44290, AT5G45190, AT5G46710, AT5G47790, AT5G48630, AT5G48640, AT5G49430, AT5G53680, AT5G54340, AT5G54910, AT5G56200, AT5G59360, AT5G59950, AT5G60370, AT5G61470, AT5G61920, AT5G63900, AT5G64980, AT5G66810, ATMPK13, ATMPK8, BEH3, BEH4, BRCA2(IV),
BRCA2B, CDKB1;2, CDKB2;1, CDKB2;2, CDKC;1, CHR38, CKS1, CUL3, CUL3B, CYC1BAT, CYC3B, CYCA2;1, CYCA3;3, CYCB1;3, CYCB1;4, CYCB2;1, CYCB2;2, CYCB2;3, CYCB2;4, CYCD1;1, CYCD2;1, CYCD3;2, CYCD3;3, CYCD4;1, CYCD6;1,
CYCD7;1, CYCT1;1, CYCT1;2, CYCT1;4, D6PK, DEG7, DRIP2, DRS1, DUF 10, DUF2, DUO3, ELP1, EMB25, EMB2656, EYA, FC2, GCN2, GTE3, HEB2, IBS1, IDD5, INH3, JLO, LARP1b, LBD1,
LBD10, LBD11, LBD14, LBD19, LBD2, LBD20, LBD21, LBD22, LBD23, LBD24, LBD25, LBD26, LBD28, LBD31, LBD32, LBD33, LBD35, LBD4, LBD5, LBD7, LBD8, LBD9, LOB, LSU4, MBF1A,
MBF1C, MHK, MMZ1, MMZ2, MMZ3, MPK1, MPK10, MPK11, MPK14, MPK15, MPK16, MPK17, MPK19, MPK2, MPK20, MPK5, MPK7, MSH1, NUC-L2, NUDT21, PA200, PARG2, PAT1, PBS2, PDE337,
PEPKR2, PHOT1, PHOT2, PID, PLPB, PP2-A7, PPCK1, PPCK2, PPK1, PRMT10, PUB15, PUB38, PUB39, PUB4, PUB8, PUX3, PUX4, PUX5, RH1, RPN1B, SAC3C, SAP18, SDS, SEU, SHA,
SHB, SK 11, SK41, SK42, SRO1, TEJ, TKL, TOP3A, TRM10, UBA1, UBC20, UBC35, UBP1, UBP17, UBP18, UBP19, UBP2, UBP20, UBP21, UBP23, UBP24, UEV1D-4, ULP1A, ULP1B, WAG1,
WAG2

Genes annotated directly: located in, ISS; IEA; ISM (77):
NRPC1 AT1G51670 GIS2 AT3G56250 AT1G28280 GIS AT4G25550 AT5G44330 AT4G31510 AT5G24890 AT5G21940 VIM4 PCNA2 AUF2 ELF4-L4 AT3G59020 AT2G33780 AT4G33800 AT3G58390 eIF4E3 AT3G14160 AT3G48900 MAPKKK17 AT1G61030 AT5G57010
AT2G04395 CSTF64 CFIM-25 AT1G31500 ORC1B AT1G58460 AT4G37710 AT3G30580 ATSDI1 ATXRCC1 JMT ORC3 NRPD2B AT1G20580 AT3G58480 AT1G01880 AT4G28080 AT5G38790 AT1G80450 AT3G13600 AT1G29550 ORC1A AKR2B MBD12 AT3G55350
SLD5 AT1G15290 TBP2 VIM5 AT2G24550 AT3G43850 EMB2773 AT1G80000 ELO1 AT4G38930 NRPC2 AT5G53830 AUF1 ELP2 ORTHL AT3G66652 PEL1 FIP1[V] ORC6 NBS1 AT5G08480 AT1G23140 PUB49 AT5G41190 ZFP8
AT1G32585 BNS

Genes annotated directly: is active in, IBA (284):
AGO5, AT3G60961, AT5G44910, AT1G03457, AT2G21130, AT5G57950, CK1, AT2G03030, NSP2, AT4G20920, AT1G63855, AT3G62960, AT5G09340, AT5G40140, AT1G57850, AT1G30550, AT1G54385, PP2A, At4g18257, AT5G38344, AT1G47300, AT5G65490, RIP4, AT1G22910, Tudor2,
AT3G62500, AT4G23515, AT3G16230, AT4G08430, AT4G00610, CYCB1;5, AT5G57130, PNG1, AT4G30350, AT1G51355, NUDT12, AT2G03300, AT4G12710, AT1G57670, AT3G06760, CKL6, AT5G49305, AT1G66080, NSP3, CPK2, AT2G15260, AT2G17340, NFD2, AT4G36550, PUB19,
AT5G35530, ZPR4, AT3G03590, CUL2, AT1G33070, PANK2, CPK20, AT1G57630, AT5G40030, AT5G45570, AT1G51580, CPK5, PUB12, AT2G26810, AT3G61113, AT5G21030, ATPK7, CPK18, PUB18, CPK25, CPK34, AT5G24430, PANK1, AT5G48350, IMPA-6,
AT2G14880, GSK1, SAUR21, AT3G62380, AT5G39240, ROC3, AT1G57830, LWD2, AT4G08800, AT5G54350, AT2G38025, RACK1C_AT, AT2G20142, AT4G19910, AT2G32730, RPN12b, CPK7, AT3G49320, XPO1B, SDG40, AT1G60320, D6PKL1, AT3G58510, AT2G20805, AT3G22920,
AT1G53980, ERD15, AT3G56760, AT4G00130, AT4G24380, PID2, AT5G65400, NSP5, AT5G18320, LOG9, AT3G49370, NUDT18, ckl12, AT2G01710, AT1G55950, AT5G67340, AT2G41760, AT1G59920, AT5G45620, AT5G45220, AT5G09540, AT3G54790, ROC5, ORG1, AT3G58570,
CPK1, FC1, AT3G19240, AT2G44510, ckl10, AT5G13250, CPK31, AT3G62190, NSP1, BBX26, AT5G38650, CPK19, AGO10, CPK21, NUDT4, ZPR1, CCP2, AT1G79090, AT1G09665, CPK9, ckl8, AT2G24340, AGC2-1, IMPA-4, LRB3,
SKB1, AT5G18190, LRB1, AT5G57760, P1R1, NUDT16, PEPKR1, UBP27, AT4G37510, AT2G42520, CPK30, AT5G20100, PUB17, LEA7, CYCA3;1, GIK, AT5G03830, AT4G23510, DIS2, AGC1.5, AT2G17055, AT4G11340, REP, AT1G72920, CPK23,
AT2G25590, AT1G72800, CDPK19, CRK, IMPA-5, NUDX13, AT4G19110, AT1G62920, AT3G53870, AT5G62560, AT4G13720, AT4G04110, AT2G44420, AT3G03440, arpc2b, CDPK1, AT2G35410, AT1G48650, EDL1, ckl7, AT2G30540, PUB14, CPK26, SKdZeta, ROC1,
AT4G14990, AT5G27880, PP2-A6, AT4G11930, CDPK9, DAN1, AT1G53930, RBP-DR1, AGC1.7, AT4G33400, CPK28, AT5G03640, ckl5, AT2G45695, IMPA-7, AT3G05050, CPK15, AT5G62110, PIN1AT, ZEU1, ADK2, AT3G01400, RSH3, GRXS17, At3g63330,
CRK1, AT1G23935, IMPA-2, CPK27, AT3G56330, COAB, AT1G67170, AT1G10100, Tudor1, CPK13, PI4K GAMMA 4, CYCB3;1, AT1G78190, AT2G27930, AT4G02880, IMPA-9, AT1G22270, AT1G43140, AT1G53950, AT3G12440, IMPA-8, CYCJ18, ZPR2, CKL13, CPK17,
AGO4, AT1G23030, IMPA-1, AT5G12360, AT2G32000, NUDT17, AT5G24275, PP2-A8, CRK3, AT5G56770, AT3G07670, RTL3, AT3G19100, NSP4, EDL2, AT5G53720, UBP16, RUB3, CPK22, PUB45, AT5G44920, AT4G19920, AT3G52490, AGO3, AT5G41970,
AT2G31610, CPK14, AT4G08263, AT1G54610, AGO7, AT4G19925, AT5G24680, AT1G17510, AT5G54360

Genes annotated directly: located in, ISS; IEA (41):
ASY2, AT1G04770, AT1G11060, AT1G17147, AT1G66360, AT1G70810, AT1G73580, AT2G01540, AT2G26190, AT3G03170, AT3G15300, AT3G51280, AT3G52870, AT3G58700, AT4G29760, AT4G35987, AT5G18065, AT5G39840, AT5G45775, AT5G47710, AT5G60940, AT7SL-1, ATSUV3, AXL, DRL1,
EHB1, ELF4-L2, ELF4-L3, HB1, HB2, MBD3, PFD1, PIA1, RPL16A, RPL16B, RPL5B, RR24, RRP4, RRP41, RSZ22a, UFD1

Genes annotated directly: located in, IEA; ISS; ISM (5):
- CSTF77 (Tetratricopeptide repeat (TPR)-like superfamily protein)
- SUVR1 (histone-lysine N-methyltransferase SUVR2-like protein)
- ORC4 (origin recognition complex subunit 4)
- ORC5 (origin recognition complex protein 5)
- MRE11 (DNA repair and meiosis protein (Mre11))

Genes annotated directly: is active in, IBA | located in, IEA (119):
AT5G46915, RR18, BIP1, AT3G49601, AT2G36170, AT4G31640, UBQ7, AT1G05805, SDN1, DMS3, UBQ6, AT5G05130, AT4G08250, AT1G63040, AT3G08943, AT5G45580, RR17, CDPK6, AGL105, PAB6, AT5G01860, AT5G19710, AT5G25475, PAB2, AGL81,
ECR1, AT1G27660, UBQ1, AtCDC48C, SK13, UBQ3, SDG38, AGL43, AT1G29270, AT1G23995, AT4G31615, AT5G55855, OFP11, AT4G25280, KAN3, PAA1, PAA2, PBF1, PAC1, REM22, AT1G49475, ATARD2, AT5G66980, AT2G40435, AT1G12790,
PYR6, SK3, AT5G52950, UBQ8, PAB7, RPN13, AT4G15165, UBQ10, AT1G26680, AT5G32460, PBA1, UBQ5, ARD4, PBB1, RR20, AT4G31690, OFP9, SDN2, PAD2, VOZ1, AGL76, AT1G19485, UPB1, UBQ14, ARL,
UBQ11, AT4G04402, AT5G55856, GCP2, TTR1, ARD3, VDD, RR16, LOG6, RR14, PBB2, TPR2, ARD1, PBC2, BIP3, BNQ2, AT1G55460, AT4G34400, AGL98, AT1G23965, PBD2, APRR4, UBQ4, AT1G45100, PAB5,
AT3G15120, AT4G31620, AT3G32090, AT2G24700, SK12, AT4G30410, PHIP1, AT1G55050, CPK4, AT4G31650, WRKY19, ABF3, AT3G06220, OFP15, AT5G09780, AT2G24650, AGL77, PBD1, UBQ9

Genes annotated directly: is active in, IBA | located in, ISS; IEA (29):
- AHL19 (AT-hook motif nuclear-localized protein 19)
- AHL20 (AT-hook motif nuclear-localized protein 20)
- AT1G48360 (zinc ion binding/nucleic acid binding/hydrolase)
- AT1G49980 (DNA/RNA polymerases superfamily protein)
- AT2G42140 (VQ motif-containing protein)
- AT3G48710 (DEK domain-containing chromatin associated protein)
- AT4G12050 (Putative AT-hook DNA-binding family protein)
- AT4G17800 (Putative AT-hook DNA-binding family protein)
- AT4G22810 (Putative AT-hook DNA-binding family protein)
- AT4G26120 (Ankyrin repeat family protein / BTB/POZ domain-containing protein)
- AT5G47210 (Hyaluronan / mRNA binding family)
- CSDP1 (cold shock domain protein 1)
- EML2 (Emsy N Terminus (ENT)/ plant Tudor-like domains-containing protein)
- HB32 (homeobox protein 32)
- HP6 (histidine phosphotransfer protein 6)
- LRP1 (Lateral root primordium (LRP) protein-like protein)
- LSH5 (LIGHT-DEPENDENT SHORT HYPOCOTYLS-like protein (DUF640))
- LSH8 (LIGHT-DEPENDENT SHORT HYPOCOTYLS-like protein (DUF640))
- ORS1 (ORGAN SIZE-like protein)
- PYL11 (PYR1-like 11)
- PYL12 (PYR1-like 12)
- PYL13 (PYR1-like 13)
- PYL2 (PYR1-like 2)
- PYL3 (PYR1-like 3)
- SRS3 (SHI-related sequence3)
- SRS6 (SHI-related sequence 6)
- ZFP1 (zinc-finger protein 1)
- ZFP4 (zinc finger protein 4)
- ZFP6 (zinc finger protein 6)

Shown not to apply (8):
- ATWHY2 (WHIRLY 2): located in, IDA PMID:15967440
- CDC20.3 : located in, IDA PMID:21687678
- CDC20.4 : located in, IDA PMID:21687678
- PRL : located in, IDA PMID:10751170
- SOB5 : located in, IDA PMID:16709198
- WAV2 (alpha/beta-Hydrolases superfamily protein): located in, IDA PMID:15659627
- WHY1 : located in, IDA PMID:15967440
- WHY3 (ssDNA-binding transcriptional regulator): located in, IDA PMID:15967440

Complexes and other annotated entities (15):
- BRAHMA SWI/SNF ATP-dependent chromatin remodeling complex: located in, IPI PMID:36471048
- EDS1-PAD4 complex, variant EDS1: located in, IDA PMID:16040633
- EDS1-PAD4-SAG101 complex, variant EDS1: located in, NAS PMID:22072959
- EDS1-PAD4-SAG101 complex, variant EDS1B: located in, NAS PMID:22072959
- EDS1-SAG101 complex, variant EDS1: located in, IDA PMID:16040633
- Evening Complex: located in, IDA PMID:21753751
- LSM2-8 complex, variant LSM3A-LSM6A: located in, IDA PMID:23221597
- LSM2-8 complex, variant LSM3A-LSM6B: located in, IDA PMID:23221597
- LSM2-8 complex, variant LSM3B-LSM6A: located in, IDA PMID:23221597
- LSM2-8 complex, variant LSM3B-LSM6B: located in, IDA PMID:23221597
- MINU1/2-associated SWI/SNF ATP-dependent chromatin remodeling complex: located in, IPI PMID:36471048
- Nuclear cap-binding complex: located in, IDA PMID:19453442
- SYD-associated SWI/SNF ATP-dependent chromatin remodeling complex: located in, IPI PMID:36471048
- TGA2 complex: located in, NAS PMID:17172357
- TGA2-NPR1 complex: located in, NAS PMID:17172357

Further genes annotated to more specific terms (239):
AAC1, AAP3, ACT7, AMI1, ARP9, AT1G01100, AT1G03502, AT1G03935, AT1G04480, AT1G04930, AT1G06547, AT1G07920, AT1G08103, AT1G08113, AT1G08117, AT1G08123, AT1G08643, AT1G09083, AT1G09470, AT1G09590, AT1G09690, AT1G12930, AT1G18745, AT1G24310, AT1G26660,
AT1G28180, AT1G29580, AT1G33230, AT1G34350, AT1G48700, AT1G56460, AT1G60080, AT1G66510, AT1G66650, AT1G67160, AT1G67430, AT1G71280, AT1G71360, AT1G73240, AT1G74060, AT1G80750, AT2G01640, AT2G04390, AT2G04435, AT2G05642, AT2G07698, AT2G08725, AT2G16360, AT2G19750, AT2G19910,
AT2G19920, AT2G19930, AT2G19940, AT2G20616, AT2G22720, AT2G25720, AT2G27710, AT2G27730, AT2G31580, AT2G32320, AT2G32350, AT2G33370, AT2G35387, AT2G35742, AT2G35744, AT2G38840, AT2G39260, AT2G41840, AT2G44120, AT2G45710, AT2G46192, AT2G47610, AT3G02560, AT3G04230, AT3G04775,
AT3G04920, AT3G04975, AT3G05325, AT3G05355, AT3G05560, AT3G05830, AT3G06700, AT3G07110, AT3G07750, AT3G08030, AT3G09105, AT3G09440, AT3G09500, AT3G09630, AT3G09680, AT3G09855, AT3G10180, AT3G11510, AT3G16310, AT3G19970, AT3G28370, AT3G44050, AT3G45577, AT3G46020, AT3G46210,
AT3G47370, AT3G49645, AT3G49840, AT3G53170, AT3G53320, AT3G60260, AT3G60770, AT3G61198, AT3G62530, AT3G63400, AT4G00810, AT4G00975, AT4G03360, AT4G04205, AT4G06965, AT4G07135, AT4G08580, AT4G08615, AT4G08625, AT4G10430, AT4G17390, AT4G18100, AT4G22960, AT4G24950, AT4G27090,
AT4G29390, AT4G29560, AT4G30150, AT4G30630, AT4G30825, AT4G32175, AT4G34670, AT4G37860, AT5G01160, AT5G01505, AT5G01515, AT5G02645, AT5G02870, AT5G04600, AT5G07950, AT5G08690, AT5G09065, AT5G09390, AT5G09505, AT5G09510, AT5G15200, AT5G16130, AT5G17900, AT5G20290, AT5G22100,
AT5G22440, AT5G23680, AT5G26770, AT5G27300, AT5G27770, AT5G38720, AT5G43230, AT5G43822, AT5G46840, AT5G47700, AT5G49960, AT5G56670, AT5G58420, AT5G59460, AT5G59860, AT5G63135, AT5G67610, ATPQ, BBC1, BI1, BRCC36B, CAX11, CTEXP, DGL1, EIF4A1,
emb2171, EMB2296, emb2386, EMB2766, ESP4, FBA8, GRP20, HIP1, HSP81-3, IQD20, IQD30, J3, LPD1, MAB1, MAPKKK6, MAPKKK7, MFP2, MGP1, MPPBETA, MTO3, NEDD1, NIK1, NTMC2T4, PABN1, PCK1,
PKT3, PPa2, PPa3, PPa4, PPa5, QWRF8, QWRF9, RANGAP2, RID3, RPL23AA, RPS10B, RPS13A, SAM-2, SC35, SNF7.1, SNF7.2, SNOR105, SNOR108, SPC98, TDX, TUB2, U2.17, U2.4, U2.6, U3B,
U3D, U49.1, U5.10, U6-29, U6acat, VDAC3, VPS20.1, VPS20.2, VPS60.1, VPS60.2, WIP1, WIT1, WIT2, YUC4
